# RPLP2

Organism: Homo sapiens
Source: Harmonizome dataset Pathway Commons Protein-Protein Interactions
Set type: interacting protein
Association: protein-protein associations from low-throughput or high-throughput protein-protein interaction data
Measurement: association by data aggregation

ribosomal protein, large, P2. Ribosomes, the organelles that catalyze protein synthesis, consist of a small 40S subunit and a large 60S subunit. Together these subunits are composed of 4 RNA species and approximately 80 structurally distinct proteins. This gene encodes a ribosomal phosphoprotein that is a component of the 60S subunit. The protein, which is a functional equivalent of the E. coli L7/L12 ribosomal protein, belongs to the L12P family of ribosomal proteins. It plays an important role in the elongation step of protein synthesis. Unlike most ribosomal proteins, which are basic, the encoded protein is acidic. Its C-terminal end is nearly identical to the C-terminal ends of the ribosomal phosphoproteins P0 and P1. The P2 protein can interact with P0 and P1 to form a pentameric complex consisting of P1 and P2 dimers, and a P0 monomer. The protein is located in the cytoplasm. As is typical for genes encoding ribosomal proteins, there are multiple processed pseudogenes of this gene dispersed through the genome. [provided by RefSeq, Jul 2008] (NCBI Entrez Gene Database, 6181)

Genes (1787):
NDUFA9, CHLSN, SMAD6, GPC4, MGME1, TMED1, AGL, TRIM29, FLNA, STXBP3, TECR, TRIM21, CLPX, TFG, AP2S1, CAPZA2, ELAVL1, TFDP2, RBM10, PYCR3, CCDC124, LRRFIP2, PPP1CA, ARRB2, FBXO6,
BZW2, MYCBP2, MCM3, EIF3C, RPSA, SMAP2, TRIM28, GLB1, MYO3B, HSPE1, HSP90AA1, NUP214, HNRNPD, LRRC59, NOP58, LSM6, PRDX6, TUBB2A, POLR2B, MPHOSPH10, RPN1, HSDL2, PTPN11, YAE1, THBS1,
CCDC47, DST, KRT13, MRPS14, P4HA2, HAT1, EXOSC4, EIF4EBP3, NOC4L, TOR1A, CD81, HTATSF1, CCDC85C, ARR3, CAMK2G, MYL12B, RPS26, SGPL1, USP11, MOB1A, ARRB1, RANGAP1, M6PR, TAOK2, SYMPK,
MRPS26, DIAPH1, RPL30, UTP23, ZCCHC8, TUBGCP4, HSPA6, SEC24A, H2BC12L, ITGA4, MAD2L1, IMP3, RSL1D1, CSNK2A1, IGHG2, KRT18, ALG1, CENPF, MRPL11, SPTLC1, COPE, TKT, VPS35, NUDC, DDX54,
SKA2, MAP3K7, PSMC6, FAM151B, MTFMT, NIPSNAP2, COPB1, HNRNPCL1, SF3B1, RAP1B, YTHDF2, CTPS1, AHNAK, RPTN, SLC25A6, C1QBP, POLR2A, F8, NOM1, NPM1, ACTB, IGKV1-5, RPA2, VSIG8, NUP155,
POTEKP, RAC1, HPSE, DHX8, AP3B2, GM2A, NECAP2, CEPT1, MYH9, CHCHD1, SRSF5, PSPC1, RPS2, MAIP1, SRSF3, RAN, RPL23, SNRPD3, TSR1, CFL1, USP39, RFC4, GMDS, ACOX1, TRMT6,
GLRX3, WWP2, PLOD1, RRS1, STRBP, RPL27, ANXA1, VCL, PTRH2, TOX4, GPI, MRPS6, PDCD10, RFT1, ATP1B3, PRKCB, ATP6V1B2, GTF3C1, RPL7, CHTOP, GNB3, RMDN1, SUPT5H, KDM1A, PSMB5,
MKI67, MCM5, TOR1B, CUL4B, KRT6A, CSE1L, USP7, RNH1, UBR4, TAF15, RFC2, NAP1L1, LMNA, GLA, PAK5, KHSRP, CPSF1, HNRNPDL, NSUN2, IQSEC1, ZFR, ELOB, PFN1, PLEC, KRT4,
S100A16, VTN, MRM1, TFDP1, RPS24, DDX28, SEC61A1, RBM42, CLIC1, AIMP1, PDXK, ACADM, RBM19, ESYT2, SEPTIN2, SAFB, POFUT2, EIF3B, RPS20, SNRNP200, DIMT1, STUB1, EMG1, BTF3, PKP3,
GAPDH, RPL15, H2AX, FEN1, HYOU1, KCNAB1, SKP1, UBB, SLC1A5, TMX1, DNAJC10, TCP1, LRRC47, STBD1, MYL4, MICU2, EIF4G1, DHRS7B, SKIC8, ATP5MF, PRDX1, GTF3C5, KRT75, ECH1, DAP3,
SERPINB13, CAP1, SRP14, ARF1, PDCD6IP, CCT7, PSD4, FUBP3, BSN, PPP1R9B, CANX, TOP1, PUM3, ATG16L1, SLC16A1, RPL37, SMU1, ATG4B, SLIRP, LMO7, CELF1, MRPS28, ACOT13, ACTR3, ANAPC1,
TNS2, NARS2, DPM1, SVIL, FLOT2, EIF3K, ABHD10, EIF4A3, POLR1B, G3BP1, RCC1, CTSA, MYH10, CBX3, NFKB2, MYO1A, MAPK13, HNRNPK, H1-2, SUGP2, ARPC2, TIMM10, RPS15, JUP, FANCI,
RPL11, SNRPB, DGKE, PRPF4, RNPS1, FLOT1, MTDH, SIPA1, HNRNPUL2, ITGB1, TOMM22, RECQL4, POLR1F, LRPPRC, RPS16, PNKD, EIF5B, PGGT1B, RNMT, TPM2, BOLA2, NDUFAF4, DAPK3, CLTCL1, CYP4Z2P,
CDK13, ESF1, NIF3L1, CLIC2, H1-4, ZC3H15, ALDH3A2, CAPRIN1, RACGAP1, DAD1, CAVIN3, MAP3K14, STAT3, CCT8, GLUD1, HSD17B4, SCRIB, RPL14, DLST, SF3A1, H1-0, XPO1, KRT76, RPS3A, TBC1D15,
EIF3F, GNL3, CLNS1A, NDUFS3, KRT14, DDX18, SHMT2, LARP4, LARP1, RAB7A, NUP205, PRPF19, SNU13, HDAC3, MYO18A, PSMD11, PRKAR2A, NUP88, NOP2, RTCB, YES1, GID8, H2AC4, EIF4B, FASN,
LIN52, RBBP7, GABARAPL2, LGALS3BP, CPAP, H2BC13, UTP14A, STK38, UPF1, PPP1R12A, TRIM41, FTSJ3, RARS1, RPA1, LYAR, PGAM5, NUDT21, NOA1, NSMAF, TBL1XR1, OBSL1, SPIN1, LUZP1, PLRG1, DLD,
MAP3K1, NSFL1C, RAB6A, RBM25, SOS1, CMAS, ACOT8, PCNA, SRSF10, PRKAG1, AAK1, APOBEC3B, EXOSC6, SND1, KRT31, KRT8, SNRPA1, ARHGEF1, TCOF1, IGSF8, ANK2, PXN, HTRA1, TGM1, TSLIG3B,
E2F4, RPLP1, EMD, SNRNP27, EPDR1, AIFM1, DDX6, BROX, TUBG1, KPNB1, IGF2BP1, PCBP2, ALDOC, ZW10, SQSTM1, SHC1, RPS8, PRKCI, DDX1, CDC5L, TCEAL1, EIF3H, SDHB, ARNT, DSP,
EIF3I, MRPL16, NCOA5, RPLP0, STIP1, ITGA5, RAB15, TOMM70, TNRC6B, SNRNP70, EPB41L3, PRDX5, STK4, RPL3, RBM4B, PDLIM7, SCAMP3, ECPAS, NANS, NAA10, IGHM, ASPH, SNRPC, POLR2I, NELFE,
UBE2M, FUBP1, AHCY, PRMT5, CCAR1, SAG, ZRANB2, H2BC21, FASTKD2, SRPRA, EPRS1, RAI14, RPL13, YBEY, RPL10, PSMA6, ARHGEF2, ARHGEF6, UBE2C, FERMT3, SHMT1, DYNC1LI1, BCAS2, PSMB4, IMMT,
PHGDH, ANKFY1, EPB41L1, NOP9, ARHGEF11, MRPL9, HNRNPA2B1, RPL6, TUBB4B, RAB5C, ATXN2L, DHX16, KANK2, SLC25A12, ARG1, PPP6R3, H1-10, DNAJC11, MRPS17, H4C6, CLTA, KLHL12, SRSF1, SYNGR1, UBE2O,
PARK7, RBMXL2, TNPO3, DNAJC9, SEC23B, ZC3HAV1, COMT, ATP5MK, ST13, CDSN, ATP1A2, AGO3, PDLIM5, ENO2, PSMD13, RPL23A, EEF1G, UFL1, SEC24C, PNPLA6, CHCHD3, TMED2, MAP1B, ATP6V1G2, TUBA1C,
RPS28, CSDE1, SUB1, ATXN10, CEP250, LSM3, FNIP1, MCCC2, RAB11B, ARCN1, SPECC1L, EIF2AK2, SMARCA4, NEK9, SERBP1, UBR5, TSR2, SPCS2, DCUN1D1, KRT78, RPS7, GMFB, DYNC1H1, EIF4H, PPID,
CNBP, RBM12, FKBP10, GTF3C2, PAICS, NAPA, CLINT1, LLGL2, EIF3E, UBL4A, SET, DDX17, SPECC1, DHCR7, TMEM214, TK1, IARS1, RBBP6, HMGA1, CYP2C8, TGM2, TPM1, RALY, ILF3, SRP9,
CDC42, AZGP1, TUBB6, PFKP, NOC2L, BSG, WDFY3, DYNLL1, GSTP1, CAPZB, PIK3C2A, CNN3, ACTN4, RASAL3, PRRC2C, MMS19, MAT2A, STK3, S100A10, LMAN2, RBM15, FKBP8, LGALS1, EIF6, SYNPO,
FGFBP1, MRPS22, ZNF638, ZNG1F, TSLIG3A, NDUFAF3, AKAP8, SEPTIN9, MCM2, KRT6B, PAN2, ATP5F1C, ANP32B, RPL21, CCT5, PCBD1, PRKCZ, RPS13, CCT4, PARP1, ZFP91, RPS27L, WDR45B, MYH14, MPP1,
VAPA, EIF4A1, PICALM, RECQL, KRT6C, RPL10L, SSB, PGRMC1, HARS2, CAT, CDCA4, TUBB4A, SSR4, USP34, GPC6, LRRC15, HNRNPA1, PSMC4, COXFA4, IRAK1, PKM, PRKDC, TUBB1, TUBGCP2, RDX,
SSR1, RPS6, HSBP1, PRPF39, RBMX, ACOT9, OGT, ILF2, ACACB, LSM12, RCC2, BAX, H2AC21, ABHD12, PRH2, DHRS7, CORO1B, NAPG, PRDX2, PEF1, MYBBP1A, HBA2, SFXN1, DGKZ, YLPM1,
PABPN1, VPS26A, NAA15, PPP2R5C, FAM186B, ALDOA, HSPBP1, MRPS7, P4HB, SREK1, DCAF1, PIP, CPSF7, FUS, CSN2, NOC3L, MAP4, RPL12, RO60, TARDBP, GTPBP10, BCLAF1, NUP210, TUBA3C, H2AZ2,
PABPC1, PCCB, HNRNPF, DIS3, RPL37A, RAB21, CPS1, HSP90AB2P, LEO1, SNRPB2, HSD17B12, STAT1, GTF3C3, MACF1, SRI, DPY30, HM13, NAXE, BCAP31, RPS5, G6PD, ATP5MG, HSPA9, TUT4, SEC11C,
WDR5, SOD2, ITGAV, PELP1, POF1B, F7, SRSF6, MSN, CACYBP, FAF1, TICAM2, MRTO4, LDHB, ATP2A2, DAB2, ATP1A1, ALYREF, RPS3, BCL2L2-PABPN1, SCYL2, NCAPD3, TMEM33, C18orf32, CCM2L, CKAP4,
RBM3, TTN, MOGS, CDK2, SSBP1, ACTC1, RPL26L1, MTHFD1L, HEXIM1, SRRM2, MRPS18B, ICAM1, HDAC2, POFUT1, NAT10, PRKCSH, SNRPG, PFN2, COX5A, ILK, DDB1, CHCHD6, CBR1, DDX3X, CFL2,
GABARAPL1, XRN2, AAMP, GANAB, CUL4A, COX6C, UQCRC2, MAPRE1, XPO5, RANBP2, NCOR1, RAD23A, LETM1, ALB, HSPG2, CTNNB1, AKAP1, SEC11A, NEK1, WDR48, POLR2C, ZCCHC3, PPIA, AKR1C1, LAMA5,
GFAP, TTC9C, RBM14, DDX50, VASP, RPF2, RANBP1, PDIA3, ARL2, XRCC6, DDA1, KCTD12, SRSF11, IGF2BP3, HNRNPM, HCFC2, LANCL1, ARPC5, EEF1B2, NAA38, PPP2R2B, TRAP1, ITPR3, POLR2H, FAM120A,
MRPL17, QPCT, PRPF8, UBE2N, ACTN1, FDFT1, ERLIN2, CHCHD2, SLTM, CIZ1, EIF3G, BUB3, SERTAD4, EIF3D, PPP3CB, CNN2, HACD3, VAV3, DPF2, SART3, SERPINH1, CLIC5, GDI2, PRP4K, C3,
MRPL48, PPP1CB, PRKAA1, IQGAP1, CMBL, HSP90AA2P, LIN37, PCCA, BAG4, C8orf33, TMOD3, H3C2, SUMO2, AURKB, PRDX3, TUBA4A, TGM3, BYSL, PRPF38B, ANXA2, POLRMT, SERPINB2, PDHB, PDAP1, RAP2B,
NUSAP1, HMGB2, PDIA4, BAG6, ATP5PF, ZC3H4, PDIA6, WDR26, EXOSC1, KRT7, CSTF2, SERPINB3, PRPF31, NFKB1, GMPPA, SART1, DOK1, RANBP9, CORO1C, ANXA4, AHSA1, PFKFB3, KRT16, PKP1, SKA3,
RASSF1, EPB41, HDLBP, IPO5, AFG3L2, SLK, H2AC19, PAFAH1B2, PURA, TIMM50, DBN1, DHX36, CYB5B, PRPS2, G3BP2, LSM2, VDAC2, BEND5, AARS1, MPG, CPT1A, ABLIM1, SV2A, POLDIP2, SRSF2,
TARS1, B2M, CUL5, LSG1, YWHAQ, RPL26, PSMC3, SMARCC2, WDR6, ERP29, ATP5PD, PRSS1, RPL13A, TMEM160, KRT33B, CRKL, LASP1, RPS23, RACK1, GRPEL1, DDOST, P3H1, MARK2, TUBB3, SLC4A2,
GTF2I, SNRPD2, ERO1A, WDR11, EIF5, PGK1, TMC1, ARPC3, RPL35, MRPL40, TMEM205, RBM12B, PPP2R1A, DNAJC13, MCCC1, MTAP, DDX5, BAG2, YTHDC2, ARHGEF12, KRT10, NBR1, LGALS7B, PACS1, CTCF,
IDI1, DOCK7, AGBL1, RRP1, CSNK2B, NDUFA8, GTF3C4, SLC25A3, THRAP3, MLF2, XPOT, ERH, FLII, TM9SF2, FAR1, TIAL1, ZNF326, SCO2, ABCF1, EEF1A1, RAB14, AGO2, SLC25A11, WDR62, HCFC1,
PCYOX1, ARPC5L, RPL22, TRA2A, USP15, CAPN1, MPP2, PRKD1, RPL36, DNAJC7, FLG2, EIF2S1, DCD, RPL28, SPIN3, CAND1, POLR1G, CCT2, TMED7, DDX41, WWP1, CBS, DBR1, NEDD8, NOP14,
RPS14, HSD17B10, RBM28, HMGB1, H2BC15, GIGYF1, GRSF1, AGO1, EIF3CL, FNTA, AP3D1, RAB1B, DDX23, GSN, CARM1, CDK4, RAB1A, KRT24, COX4I1, RPS21, IRS4, ZMPSTE24, GNL2, GARS1, MAP7,
CBR3, FSCN1, MAP1LC3B, S100A8, TFB2M, HSPA8, GOLGA4, SEC24B, LRP11, H2AJ, CAD, PSMB2, STON2, SCIN, UNC80, ESYT1, CLPP, DUT, PNO1, GSTK1, SGO2, RAB11A, ALDH2, COPS5, MTPN,
PTCD3, ANXA5, RPN2, TEX10, MATR3, RPS15A, CUL2, RPL7L1, YWHAE, TF, API5, COA6, ANP32A, BRIX1, KRT27, SRPRB, EPS15, TJP1, NOP53, CPSF6, CALML5, MRPS34, EPHX1, LSM14A, HNRNPA3,
ZNF207, PSME3, RPL18A, HNRNPU, GRB2, ZC3HAV1L, PHF5A, HDAC1, KYAT3, CHD3, PTGES3, MMP2, MDN1, TMED10, ALDH1B1, KRT9, DARS1, LARS1, NAP1L4, KRT80, LLGL1, TPR, PSMD6, ACTA2, SF3B4,
HSPA4, HP1BP3, EXOSC2, GGH, CUL3, COPS6, ARF3, MCM6, KRT1, ASF1B, VAMP3, ANXA6, NDUFA13, TBC1D2B, PPP2CB, MAGT1, SF3B2, RAB35, SRRT, DSG1, GYG1, MTHFD1, EGFR, MRPL13, SRPK2,
LARP4B, TTBK2, RTCA, ARPC1A, STOML2, TENM3, ZNF510, CCT6A, CPSF2, EXOSC5, MAPK1, VCP, AP2M1, MAP1LC3A, RBM22, SRSF7, MTA2, ASCC2, JUN, CLTB, S100A4, CKB, KRT17, DHCR24, H1-3,
ZYX, POLDIP3, RSU1, PSMB1, RAB10, SLC25A4, MRPL15, PC, RBBP4, SMARCB1, DDX39B, TP53, NIP7, DHX57, ACTG1, NACA, HUWE1, HNRNPC, RUVBL1, DDX24, KRT35, LIN54, UGDH, RPL19, TPI1,
PHKA2, FBL, MRPS16, SLC25A10, CSTA, PUS1, PCBP1, PPA1, CSTB, EXOSC9, SKIC3, HPRT1, PPP3CA, ATG4A, SLC1A3, WEE1, SRSF4, CHD4, MAPK8, SLC25A13, CSNK1A1, HSPB1, RPS12, SRSF9, TAB1,
YWHAZ, NQO2, CHUK, RPS4X, YWHAG, GAR1, HNRNPR, RAB39A, MAMDC2, ACTG2, PCMT1, R3HCC1, FMR1, KRT3, IQGAP2, MRPS2, EIF3M, FAU, TXNDC5, RBM27, HEXA, COPRS, MRPS31, FTO, FARSB,
CTNND1, LIN7A, SLC25A5, HSP90AB1, LRBA, PPP6C, H1-1, PAWR, GNAI3, DNAAF4, CHP1, SUPT4H1, DHX9, MYO1B, ATG3, LIN7C, NOP16, MPRIP, SYNCRIP, TRMT2A, EWSR1, ASCC3, PFKL, EEF1A2, RPL29,
PSMB3, CAPZA1, SAMHD1, RBM26, AP2B1, KHDRBS1, XRCC5, DNAJA1, CSTF1, BMS1, CNOT1, RBL2, NCBP1, PAX8, CLU, EIF5A2, IFI16, CPT2, SMC4, PLOD3, RPL27A, GTPBP4, GMPS, HSPA1L, PRPF40A,
GSTO1, SLC3A2, EZR, CALM1, LTV1, DOK7, LAMP1, PTBP1, TUBA1B, AFDN, TTLL12, LETM2, RAB11FIP5, TXN, KEAP1, EPN1, TAGLN2, SUPT16H, SDHA, HSPD1, SLC27A2, EBNA1BP2, EIF1AX, TXNDC12, TFRC,
SMC1A, SNRPD1, RPL5, KARS1, H2BC9, RFC5, SIRT7, UTP3, TUBA8, LSM7, GRWD1, CUL9, SEC23A, SSR3, DKC1, PSMD2, HNRNPH1, RPS27, GCN1, VIM, SNRPE, ARL8A, CELF2, DDX55, PYGL,
RPS18, NOP56, NDUFV2, FOXK1, PWP1, TRMT112, SYNJ2BP, HNRNPH2, AP2A1, NEXN, BCKDHA, ALDH9A1, MRPL12, HADHB, KBTBD6, MAP7D1, TRIM25, RBM7, UBA1, GALE, PDCD5, NDUFA2, NONO, CTNNA1, NOP10,
CDIPT, TUFM, ACLY, RANBP6, WDR77, PSMA5, RPL4, GFM1, EIF5A, MYL12A, PTGES2, CTTN, XPNPEP3, OSBPL8, FLNC, NARS1, TMED9, SKA1, UQCRC1, NEDD4, GYS1, OAT, OLA1, RBM17, RPL18,
PGAM2, YBX1, SDF4, FN1, DGAT2L7P, KRT5, ZC3H11A, SMARCC1, ATP5F1D, KRT32, ARHGAP17, NIPSNAP1, SEC22B, EFTUD2, C19orf53, GSTM1, NOLC1, ELOC, PEBP1, LYPLAL1, DDX27, TUBB, PA2G4, PPM1A, U2SURP,
RAB33B, NOB1, YBX3, RAB3GAP2, MYO6, RPL8, RPL32, PRDX4, TRPV4, MRPS35, LGMN, MLLT11, FLG, TNPO2, HNRNPA0, IQCB1, MYBL2, YWHAB, MRPS9, POLR3C, PRPF6, UBA5, USP10, CLPB, PI4KA,
FOXK2, HSPA5, NUCLEOLIN, SPCS1, RPL36A, HSP90B1, PABPC4, PSMA2, ASF1A, MICU1, CD59, RUVBL2, SFN, CNP, RPS19, AP2A2, ATP5PO, PSMG2, GABARAP, FLNB, RPL35A, RASSF5, POLR1A, DDRGK1, PUF60,
MSI2, GART, DDX56, ATP5PB, ARF6, PDCD6, KCNH2, TPM3, GSTM3, NUDT16L1, UBC, PRPF3, LDHA, STOM, EEF1E1, MDM2, LBR, SDAD1, EXOSC10, RPL24, RPL7A, DDX47, CBLB, RRP12, KRTCAP2,
RPL17, KRT81, MAP1S, S100A11, SFPQ, PLCD3, PDE4D, CCT3, E2F5, SNRPA, PES1, SOX15, HLA-B, SEC61B, UBA52, TRMT61A, ACTR2, QKI, HNRNPAB, ACAT1, CDK2AP1, CTSD, MSH6, CYB5R3, LMAN1,
MYOCD, PPP1R10, DNAJA2, RPL38, PPP2CA, MRPS11, TMPO, H2BC11, RBM34, KRT71, SLC25A1, PLS3, TRIM45, KRT85, ZNF787, HNRNPUL1, MPO, AURKA, CDK7, KRT2, PHB1, EIF3A, VAV2, PPM1B, ENO1,
SDC3, SLC37A4, RPS17, PPP4C, RPL34, SPINDOC, CLTC, RBM39, DSC2, EHHADH, S100A9, UBE2L3, YWHAH, S100A6, HSPA7, SF3B5, TEFM, VPS28, STX4, MYO1C, MOV10, PGAM1, PRPH, CIRBP, IPO4,
SACM1L, CPNE1, MARS1, AUP1, KRT77, ITCH, FAM162A, SMARCA5, VAT1, DHX30, MRPL18, H1-5, RPS10, MIF, MRPS27, NUFIP2, LIMA1, QARS, GLO1, TUBA1A, RCN2, DNAJA4, SAR1A, NCOA7, AIMP2,
ATG7, EPPK1, SYNE1, MRPS23, WBP2, RFC1, GPATCH4, HADHA, PPP2R1B, EXOSC3, SNRPF, PABPC3, HSPA4L, ATAD3A, SF1, IGF2R, SF3A3, NDUFA5, DHX15, DLAT, TMEM109, ACTBL2, RPS25, PSMG1, HERC2,
HNRNPL, POLR2E, SRPX, CEP57, BZW1, LIN9, DENND3, H2AC1, S100A7, POP1, NASP, SUMF2, RPS11, EEF2, CDK3, ATP5F1A, EIF2AK4, HIBCH, FXR1, HSPA1B, MYL6, MARCKS, MRPS15, MTREX, PRMT1,
NKRF, SMCHD1, MRPS12, SAFB2, COX17, ACACA, NUDT1, EIF2S3, PGRMC2, FYCO1, IPO7, CNDP2, DDX21, MYBL1, ANXA7, CCDC86, SERPINB4, RBM15B, SNAP23, RELB, NXF1, TFAM, PLK1, ARHGAP21, U2AF1,
ME2, HNRNPH3, RPS29, NME1, EIF2S2, GUCY2F, AUH, FLCN, RPL31, PPP1CC, LCP1, GEMIN5, CSNK1A1L, PTBP3, RAE1, TTC1, ARPC4, PHB2, AMPD1, ATP5F1B, KPNA2, IRGQ, APOBEC3C, NPEPPS, IMPDH2,
NOMO3, UACA, NKTR, STAT2, CKAP5, SLC25A18, WDR1, TIA1, CALR, DAZAP1, TRIM11, GRK2, MRPL41, CSTF3, RPL10A, RCBTB1, IKBKG, POLR1C, U2AF2, SPCS3, MAP1A, KRT82, SPTAN1, RTRAF, STRAP,
THOC6, NDUFS7, DRG1, DSG4, USP9X, CSNK2A2, IGF2BP2, FAM91A1, ABLIM3, TIMM23, CAMK2D, H2BC17, DDX20, CAVIN1, VDAC1, SMURF2, MDH2, EIF3L, SPTBN1, PAIP2, EEF1D, FIP1L1, DNAJB1, TARS2, POLD1,
KIF2A, LUC7L2, KIDINS220, RPS9, TLN1, SF3B3, CUL1, NHP2, BMP2K, FANCD2, HSPH1, SIK2

Link: http://www.ncbi.nlm.nih.gov/gene/6181
